# Increased cup-to-disc ratio

Organism: Homo sapiens
Source: Human Phenotype Ontology gene annotations

An elevation in the ratio of the diameter of the cup of the optic disc to the total diameter of the disk. The optic disc has an orange-pink rim with a pale center (the cup) that does not contain neuroretinal tissue. An increase in this ratio therefore may indicate a decrease in the quantity of healthy neuroretinal cells.

Genes with this phenotype in their diseases (9):
- ASB10 (ankyrin repeat and SOCS box containing 10): glaucoma 1, open angle, F (OMIM:603383)
- CDH11 (cadherin 11): Elsahy-Waters syndrome (OMIM:211380, 1/2)
- CLN3 (CLN3 lysosomal/endosomal transmembrane protein, battenin): retinitis pigmentosa 101 (OMIM:621548, 1/1)
- COL18A1 (collagen type XVIII alpha 1 chain): primary angle-closure glaucoma (OMIM:618880)
- CYP1B1 (cytochrome P450 family 1 subfamily B member 1): Juvenile glaucoma (ORPHA:98977, occasional)
- EFEMP1 (EGF-like fibulin extracellular matrix protein 1): Glaucoma 1, Open Angle, H (OMIM:611276); Juvenile glaucoma (ORPHA:98977, occasional)
- MYOC (myocilin): Juvenile glaucoma (ORPHA:98977, occasional)
- TEK (TEK receptor tyrosine kinase): glaucoma 3, primary congenital, E (OMIM:617272)
- TRAPPC12 (trafficking protein particle complex subunit 12): Early-onset progressive encephalopathy-hearing loss-pons hypoplasia-brain atrophy syndrome (ORPHA:500144, occasional)

Identifier: HP:0012796
Synonyms: Elevated cup to disc ratio; Elevated cup to disk ratio; Increased cup disc ratio; Increased cup disk ratio; Optic cupping
Parent terms: is a Abnormal optic disc morphology
